autosomal dominant progressive external ophthalmoplegia with mitochondrial DNA deletions 2
Drosophila melanogaster, Alliance of Genome Resources disease annotations

A chronic progressive external ophthalmoplegia that has material basis in heterozygous mutation in the SLC25A4 gene on chromosome 4q35.1.

Identifier: DOID:0111517
Synonyms: PEOA2; progressive external ophthalmoplegia, autosomal dominant 2
Parent terms: is a autosomal dominant disease; is a chronic progressive external ophthalmoplegia
Evidence codes: IEA electronic annotation

Associated genes (2):
- Ant2 (Adenine nucleotide translocase 2): implicated via orthology, IEA based on PET9 (Sce), SLC25A4 (Hsa)
- sesB (stress-sensitive B): implicated via orthology, IEA based on PET9 (Sce), SLC25A4 (Hsa)
